Organism: Homo sapiens
Source: Harmonizome dataset KEGG Pathways
Set type: pathway
Association: protein-pathway associations from curated pathways
Measurement: association by literature curation

Genes (43):
- ADAM17 (ADAM metallopeptidase domain 17)
- APH1A (aph-1A gamma-secretase subunit)
- CREBBP (CREB binding lysine acetyltransferase)
- CTBP1 (C-terminal binding protein 1)
- CTBP2 (C-terminal binding protein 2)
- DLL1 (delta like canonical Notch ligand 1)
- DLL3 (delta like canonical Notch ligand 3)
- DLL4 (delta like canonical Notch ligand 4)
- DTX1 (deltex E3 ubiquitin ligase 1)
- DTX2 (deltex E3 ubiquitin ligase 2)
- DTX3 (deltex E3 ubiquitin ligase 3)
- DTX3L (deltex E3 ubiquitin ligase 3L)
- DTX4 (deltex E3 ubiquitin ligase 4)
- DVL1 (dishevelled segment polarity protein 1)
- DVL2 (dishevelled segment polarity protein 2)
- DVL3 (dishevelled segment polarity protein 3)
- EP300 (EP300 lysine acetyltransferase)
- HDAC1 (histone deacetylase 1)
- HDAC2 (histone deacetylase 2)
- HES1 (hes family bHLH transcription factor 1)
- JAG1 (jagged canonical Notch ligand 1)
- JAG2 (jagged canonical Notch ligand 2)
- LFNG (LFNG O-fucosylpeptide 3-beta-N-acetylglucosaminyltransferase)
- MAML1 (mastermind like transcriptional coactivator 1)
- MAML2 (mastermind like transcriptional coactivator 2)
- MAML3 (mastermind like transcriptional coactivator 3)
- MFNG (MFNG O-fucosylpeptide 3-beta-N-acetylglucosaminyltransferase)
- NCOR2 (nuclear receptor corepressor 2)
- NCSTN (nicastrin)
- NOTCH1 (notch receptor 1)
- NOTCH2 (notch receptor 2)
- NOTCH3 (notch receptor 3)
- NOTCH4 (notch receptor 4)
- NUMB (NUMB endocytic adaptor protein)
- NUMBL (NUMB like endocytic adaptor protein)
- PSEN1 (presenilin 1)
- PSEN2 (presenilin 2)
- PSENEN (presenilin enhancer, gamma-secretase subunit)
- PTCRA (pre T cell antigen receptor alpha)
- RBPJ (recombination signal binding protein for immunoglobulin kappa J region)
- RBPJL (recombination signal binding protein for immunoglobulin kappa J region like)
- RFNG (RFNG O-fucosylpeptide 3-beta-N-acetylglucosaminyltransferase)
- SNW1 (SNW domain containing 1)

Gene list: notch signaling pathway
A series of molecular signals initiated by the binding of an extracellular ligand to the receptor Notch on the surface of a target cell, and ending with regulation of a downstream cellular process, e.g. transcription. (Gene Ontology, GO_0007219)
Link: http://www.genome.jp/kegg/pathway/hsa/hsa04330.html
